# PD092285

Organism: Homo sapiens
Source: Probes & Drugs

Targets (4):
- DRD2 (dopamine receptor D2): biochemical pActivity 6.64; cellular pActivity 6.07
- DRD1 (dopamine receptor D1): biochemical pActivity 6.16
- HTR1A (5-hydroxytryptamine receptor 1A): cellular pActivity 7.18
- DRD4 (dopamine receptor D4): biochemical pActivity 7.31
